Organism: Danio rerio
Source: ZFIN single-gene phenotypes, by affected structure or process
Aspect: zebrafish anatomy
Further genes annotated only to more specific terms: 3309

Genes whose perturbation gives this phenotype (2):
- cdc25b (cell division cycle 25B): (necrotic) cdc25b<cz319/cz319> ZDB-PUB-120928-30
- ctnna1 (catenin alpha 1): (broken) TL + MO2-ctnna1 ZDB-PUB-160911-6; (broken) ctnna1<hu10414/hu10414> ZDB-PUB-160911-6

Phenotype: portion of tissue
Anatomical structure, that consists of similar cells and intercellular matrix, aggregated according to genetically determined spatial relationships.
Identifier: ZFA:0001477
Parent terms: is a anatomical structure
Child terms with annotated genes: anterior axial hypoblast (5); retinal ganglion cell layer (159); heart primordium (53); hypochord (12); intermediate cell mass of mesoderm (130); lens (200); neural crest (118); retinal neural layer (451); optic vesicle (25); prechordal plate (41); presumptive retinal pigmented epithelium (3); blood island (73); heart rudiment (27); retinal inner nuclear layer (166); lens placode (2); neural keel (57); neural plate (66); neural rod (21); notochord (398); optic stalk (22); retinal photoreceptor layer (229); somite (642); ganglion (129); lateral line primordium (44); primary olfactory fiber layer (1); segmental plate (43); external yolk syncytial layer (5); roof plate midbrain region (1); granular layer corpus cerebelli (15); macula (76); mesenchyme (74); molecular layer corpus cerebelli (4); tela chorioidea (2); periventricular grey zone (5); optic primordium (12); cerebellar crest (1); gill filament (8); ventral root (3); internal yolk syncytial layer (1); basal plate midbrain region (1); granular layer valvula cerebelli (10); molecular layer valvula cerebelli (2); presumptive neural retina (12); thyroid follicle (18); sclerotome (7); thyroid primordium (10); chordo neural hinge (3); internal gill bud (1); granulosa cell layer (1); neuroectoderm (163); primary germ layer (496); organizer inducing center (2); noninvoluting endocytic marginal cell cluster (1); neural tube (124); hypodermis (4); tooth placode (4); roof plate spinal cord region (3); non neural ectoderm (5); epidermal superficial stratum (3); epidermal basal stratum (8)
